# GABRB1

Organism: Homo sapiens
Source: Harmonizome dataset Pathway Commons Protein-Protein Interactions
Set type: interacting protein
Association: protein-protein associations from low-throughput or high-throughput protein-protein interaction data
Measurement: association by data aggregation

gamma-aminobutyric acid (GABA) A receptor, beta 1. The gamma-aminobutyric acid (GABA) A receptor is a multisubunit chloride channel that mediates the fastest inhibitory synaptic transmission in the central nervous system. This gene encodes GABA A receptor, beta 1 subunit. It is mapped to chromosome 4p12 in a cluster comprised of genes encoding alpha 4, alpha 2 and gamma 1 subunits of the GABA A receptor. Alteration of this gene is implicated in the pathogenetics of schizophrenia. [provided by RefSeq, Jul 2008] (NCBI Entrez Gene Database, 2560)

Genes (38):
BAG2, DNAJA1, NOD1, NRF1, BAG4, GABRB2, UBQLN1, GABRA1, GABRA2, HSPH1, PIK3CA, CUL1, DNAJC9, FLYWCH2, DNAJB6, DNAJA2, HSPBP1, C1QBP, DNAJB12, HSPA8, GABRQ, GABRG2, HSPA2, UBC, HSPA4L,
ARFGEF2, FKBP5, SEC24C, HSPA4, BAG3, ST13, NEUROD4, HYOU1, STUB1, AKAP5, AMT, GABRG1, TUBA1A

Link: http://www.ncbi.nlm.nih.gov/gene/2560
